Organism: Gallus gallus
Source: Gene Ontology annotations
Aspect: biological process
Evidence codes: IBA biological aspect of ancestor; IEA electronic annotation; ISS sequence or structural similarity

Genes annotated directly (1):
- CHP1 (calcineurin like EF-hand protein 1): involved in, IEA; ISS

Genes annotated directly: involved in, IBA (15):
- ATP6AP1 (ATPase H+ transporting accessory protein 1)
- SLC4A1 (solute carrier family 4 member 1)
- SLC4A7 (solute carrier family 4 member 7)
- CA2 (carbonic anhydrase 2)
- SLC4A9 (solute carrier family 4 member 9)
- SLC4A3 (solute carrier family 4 member 3)
- SLC4A8 (solute carrier family 4 member 8)
- SLC9A7 (solute carrier family 9 member A7)
- A0A8V0Y3Y6
- SLC4A5 (solute carrier family 4 member 5)
- SLC4A10 (solute carrier family 4 member 10)
- SLC9A4 (solute carrier family 9 member A4)
- SLC4A2 (solute carrier family 4 member 2)
- LOC422276 (sodium/hydrogen exchanger 2-like)
- ATP6AP1L (ATPase H+ transporting accessory protein 1 like)

Genes annotated directly: involved in, IBA; IEA (6):
SLC9A5 SLC9A8 SLC9A2 SLC9A6 SLC9A9 SLC9A3

Genes annotated directly: involved in, IEA (5):
- SLC26A6 (solute carrier family 26 member 6)
- HVCN1 (hydrogen voltage gated channel 1)
- ATP5B (ATP synthase, H+ transporting, mitochondrial F1 complex, beta polypeptide)
- ROGDI (rogdi homolog)
- TM9SF4 (transmembrane 9 superfamily member 4)

Further genes annotated to more specific terms (33):
- A0A8V0ZVA9
- ATP6AP2 (ATPase H+ transporting accessory protein 2)
- ATP6V0A1 (ATPase H+ transporting V0 subunit a1)
- ATP6V0A2 (ATPase H+ transporting V0 subunit a2)
- ATP6V0A4 (ATPase H+ transporting V0 subunit a4)
- ATP6V0D1 (ATPase H+ transporting V0 subunit d1)
- ATP6V0D2 (ATPase H+ transporting V0 subunit d2)
- ATP6V1B2 (ATPase H+ transporting V1 subunit B2)
- ATP6V1D (ATPase H+ transporting V1 subunit D)
- ATP6V1H (ATPase H+ transporting V1 subunit H)
- CFTR (cystic fibrosis transmembrane conductance regulator)
- CLN5 (ceroid-lipofuscinosis, neuronal 5)
- CLN6 (ceroid-lipofuscinosis, neuronal 6, late infantile, variant)
- GPHRB (golgi pH regulator B)
- LAMP1 (lysosomal associated membrane protein 1)
- LAMP2 (lysosomal associated membrane protein 2)
- OCA2 (OCA2 melanosomal transmembrane protein)
- PPT1 (palmitoyl-protein thioesterase 1)
- RAB20 (RAB20, member RAS oncogene family)
- RAB38 (RAB38, member RAS oncogene family)
- RAB39A (RAB39A, member RAS oncogene family)
- RAB7A (RAB7A, member RAS oncogene family)
- SLC26A3 (solute carrier family 26 member 3)
- SLC45A2 (solute carrier family 45 member 2)
- SLC7A11 (solute carrier family 7 member 11)
- TCIRG1 (T-cell immune regulator 1, ATPase H+ transporting V0 subunit a3)
- TMEM175 (transmembrane protein 175)
- TMEM199 (transmembrane protein 199)
- TMEM87B (transmembrane protein 87B)
- TMEM9 (transmembrane protein 9)
- TPCN2 (two pore segment channel 2)
- UBE3A (ubiquitin protein ligase E3A)
- VMA21 (VMA21 vacuolar H+-ATPase homolog (S. cerevisiae))

GO term: regulation of intracellular pH
Any process that modulates the internal pH of a cell, corresponding to a change in hydrogen ion concentration.
Identifier: GO:0051453
Synonyms: cell pH regulation; cellular hydrogen ion homeostasis; cellular pH regulation; pH regulation in cell; proton homeostasis; regulation of cell pH
Parent terms: is a regulation of pH; is a intracellular monoatomic cation homeostasis; is a regulation of biological quality
Child terms with annotated genes: intracellular pH reduction (29); intracellular pH elevation (6)
